Organism: Rattus norvegicus
Source: Rat Genome Database disease ontology annotations
Evidence codes: IEP expression pattern; ISO sequence orthology

Genes annotated directly (2):
- Foxp3 (forkhead box P3): severity, IEP PMID:22141756
- Fgf2 (fibroblast growth factor 2): ISO PMID:16008728

Further genes annotated to more specific terms (1):
Irak3

Disease: Wound Infection
Invasion of a wound by pathogenic microorganisms.
Identifier: DOID:9008861
Synonyms: Wound Infections
Parent terms: is a Bacterial Infections and Mycoses
Child terms with annotated genes: Surgical Wound Infection (1)
